Organism: Homo sapiens
Source: Harmonizome dataset CTD Gene-Disease Associations
Set type: disease
Association: gene-disease associations by manual literature curation
Measurement: association by literature curation

Genes (11):
FBXL19 NOD2 TRAF3IP2 NOS2 HLA-C IL12B TNF MEFV LTA FAS IL1B

Gene set: Arthritis, Psoriatic
Link: http://ctdbase.org/detail.go?type=disease&acc=MESH:D015535
